microRNA set: Zhx2
Species: Mus musculus
Database: miEAA, miRTarBase mature

microRNAs (1):
- mmu-miR-494-3p
